Tmem64
Mus musculus, miEAA, miRTarBase mature

microRNAs (3):
- mmu-miR-17-5p
- mmu-miR-7b-5p
- mmu-miR-1941-3p
